15843827-TableS14
Homo sapiens, Harmonizome dataset GeneSigDB Published Gene Signatures

Study: PMID:15843827
Link: http://genesigdb.org/genesigdb/signaturedetail.jsp?signatureId=15843827-TableS14
Set type: PubMedID
Association: gene-PubMedID associations by PubMedID of publication reporting gene signature
Measurement: association by data aggregation

Genes (41):
- IRAK1BP1 (interleukin 1 receptor associated kinase 1 binding protein 1)
- PAWR (pro-apoptotic WT1 regulator)
- CELF1 (CUGBP Elav-like family member 1)
- EVI2B (ecotropic viral integration site 2B)
- SMAD1 (SMAD family member 1)
- HNRNPU (heterogeneous nuclear ribonucleoprotein U)
- PBX3 (PBX homeobox 3)
- VAMP1 (vesicle associated membrane protein 1)
- CAPG (capping actin protein, gelsolin like)
- AGO4 (argonaute RISC component 4)
- SLC25A39 (solute carrier family 25 member 39)
- GART (phosphoribosylglycinamide formyltransferase, phosphoribosylglycinamide synthetase, phosphoribosylaminoimidazole synthetase)
- EVI2A (ecotropic viral integration site 2A)
- MARCHF7 (membrane associated ring-CH-type finger 7)
- TMEM98 (transmembrane protein 98)
- DOCK8 (dedicator of cytokinesis 8)
- HAL (histidine ammonia-lyase)
- MICAL1 (microtubule associated monooxygenase, calponin and LIM domain containing 1)
- AMPD2 (adenosine monophosphate deaminase 2)
- CPLX1 (complexin 1)
- GCAT (glycine C-acetyltransferase)
- CCNY (cyclin Y)
- IL17RA (interleukin 17 receptor A)
- SLC25A4 (solute carrier family 25 member 4)
- GYPC (glycophorin C (Gerbich blood group))
- TP53INP1 (tumor protein p53 inducible nuclear protein 1)
- COPS2 (COP9 signalosome subunit 2)
- NUCB2 (nucleobindin 2)
- ARF6 (ARF GTPase 6)
- WSB1 (WD repeat and SOCS box containing 1)
- SLC66A3 (solute carrier family 66 member 3)
- MBNL1 (muscleblind like splicing regulator 1)
- DBI (diazepam binding inhibitor, acyl-CoA binding protein)
- TOR1AIP1 (torsin 1A interacting protein 1)
- ITGAL (integrin subunit alpha L)
- MRPL33 (mitochondrial ribosomal protein L33)
- TMBIM4 (transmembrane BAX inhibitor motif containing 4)
- MAPRE2 (microtubule associated protein RP/EB family member 2)
- AKR7A2 (aldo-keto reductase family 7 member A2)
- OAZ1 (ornithine decarboxylase antizyme 1)
- PPME1 (protein phosphatase methylesterase 1)
